negative regulation of leukocyte chemotaxis
Gallus gallus, Gene Ontology annotations

Any process that stops, prevents, or reduces the frequency, rate, or extent of leukocyte chemotaxis.

Identifier: GO:0002689
Synonyms: down regulation of leukocyte chemotaxis; down-regulation of leukocyte chemotaxis; downregulation of leukocyte chemotaxis; negative regulation of immune cell chemotaxis; negative regulation of leucocyte chemotaxis
Parent terms: is a negative regulation of leukocyte migration; is a regulation of leukocyte chemotaxis; is a negative regulation of chemotaxis
Regulates: negatively regulates leukocyte chemotaxis
Child terms with annotated genes: negative regulation of macrophage chemotaxis (3); negative regulation of granulocyte chemotaxis (2); negative regulation of monocyte chemotaxis (2)
Aspect: biological process
Evidence codes: IEA electronic annotation

Genes annotated directly (1):
- SLIT2 (slit guidance ligand 2): involved in, IEA

Further genes annotated to more specific terms (6):
- C5 (complement component 5)
- CCN3 (cellular communication network factor 3)
- MIF (macrophage migration inhibitory factor)
- DUSP1 (dual specificity phosphatase 1)
- STAP1 (signal transducing adaptor family member 1)
- TNFAIP6 (TNF alpha induced protein 6)
